NOVA1 (Homo sapiens): relations recorded in MSigDB transcription factor motif sets

NOVA1 has its expression controlled by ATF1; CDC5L; CEBPG; CUX1; ELK1; FOXA1; FOXC1; FOXD3; FOXI1; FOXJ1; FOXJ2; FOXL1; FOXO4; GFI1; HNF4A; HOXA9; LHX3; MEIS1; MYB; MYOD1; NKX2-1; ONECUT1; PAX2; PITX2; POU3F2.
NOVA1 has its expression controlled by PPARG; REPIN1; RXRB; SOX5; UBP1; VSX1; ZEB1.